inorganic anion transport
Arabidopsis thaliana, Gene Ontology annotations

The directed movement of inorganic anions into, out of or within a cell, or between cells, by means of some agent such as a transporter or pore. Inorganic anions are atoms or small molecules with a negative charge which do not contain carbon in covalent linkage.

Identifier: GO:0015698
Parent terms: is a transport
Child terms with annotated genes: phosphate ion transport (33); chloride transport (15); molybdate ion transport (6); thiosulfate transport (3); borate transport (6); nitrate import (50); sulfate transmembrane transport (17); fluoride transmembrane transport (1)
Aspect: biological process
Evidence codes: IDA direct assay

Genes annotated directly (1):
- OZS1 (C4-dicarboxylate transporter/malic acid transport protein): involved in, IDA

Further genes annotated to more specific terms (122):
AT5G03545, APC3, AT2G35612, CLC-F, APC1, ABCI17, AT4G27720, AT3G61320, NRT2.6, SULTR1;3, PHT3;2, AT5G66816, NRT2.2, AT3G45710, AT4G14358, WOL, DIC2, PHT3;1, AT1G17610, AT5G35730, BOR1, AST56, SLAH3, AT1G52190, AT1G72120,
UCP5, AT1G22570, AT1G16950, NRT2.5, XIP1, AT3G50610, NRT2.3, PHT1;2, NAXT1, NRT1.6, NRT1.1, PHT4;3, AT3G45700, NIP7;1, CCC1, PHT4;2, AT3G45680, AT2G32295, WR3, AT1G59835, CEP7, AT2G23093, AT1G72130, AT3G16180, AT2G41705,
APC2, NRT1.9, MOT2, SULTR1;2, AT2G40530, AT2G45870, AT4G22990, CEP10, AT3G49310, AT1G22550, NRT2.4, PHT1;5, PHT1;7, NRT1.8, WRKY45, NRT2:1, AT1G64650, AT1G47485, AST91, BOR4, AT3G21670, AT5G33280, AT1G49800, SULTR1;1, VIP1,
PHO2, PHT1;6, AT1G72180, AT5G66815, PHT1;9, NIP5;1, PHO1;H1, CLC-D, AT1G22540, AT1G72125, NRT1.7, DIC3, PHT2;1, AT4G11810, SULTR3;5, CLC-C, SULTR3;4, AT4G24715, AT1G29290, CLC-E, AT5G62290, SULTR4;2, CLC-A, CEP8, SULTR3;2,
MOT1, PHT1;1, AT3G60320, AT1G72140, CLC-B, PHT3;3, NRT2.7, NRT1.5, AT1G31670, SULTR2;1, AT2G23445, PHO1, AT1G63010, SLAH1, SULTR3;1, PHF1, NIP6;1, SULTR4;1, AT2G23440, PHT1;3, PHT1;4, AT5G62720
